# Abnormality of connective tissue

Organism: Homo sapiens
Source: Human Phenotype Ontology gene annotations
Further genes annotated only to more specific terms: 1616

Any abnormality of the soft tissues, including both connective tissue (tendons, ligaments, fascia, fibrous tissues, and fat).

Genes with this phenotype in their diseases (26):
- ACTA2 (actin alpha 2, smooth muscle): Familial thoracic aortic aneurysm and aortic dissection (ORPHA:91387, very frequent)
- EFEMP2 (EGF-like fibulin extracellular matrix protein 2): Familial thoracic aortic aneurysm and aortic dissection (ORPHA:91387, very frequent)
- ELN (elastin): Familial thoracic aortic aneurysm and aortic dissection (ORPHA:91387, very frequent)
- FBN1 (fibrillin 1): Familial thoracic aortic aneurysm and aortic dissection (ORPHA:91387, very frequent)
- FKRP (fukutin related protein): Congenital muscular dystrophy with intellectual disability (ORPHA:370968, occasional)
- FOXE3 (forkhead box E3): Familial thoracic aortic aneurysm and aortic dissection (ORPHA:91387, very frequent)
- GMPPB (GDP-mannose pyrophosphorylase B): Congenital muscular dystrophy with intellectual disability (ORPHA:370968, occasional)
- HEY2 (hes related family bHLH transcription factor with YRPW motif 2): Familial thoracic aortic aneurysm and aortic dissection (ORPHA:91387, very frequent)
- HPGD (15-hydroxyprostaglandin dehydrogenase): Isolated nail clubbing (ORPHA:217059, very frequent)
- LARGE1 (LARGE xylosyl- and glucuronyltransferase 1): Congenital muscular dystrophy with intellectual disability (ORPHA:370968, occasional)
- LOX (lysyl oxidase): Familial thoracic aortic aneurysm and aortic dissection (ORPHA:91387, very frequent)
- MAT2A (methionine adenosyltransferase 2A): Familial thoracic aortic aneurysm and aortic dissection (ORPHA:91387, very frequent)
- MFAP5 (microfibril associated protein 5): Familial thoracic aortic aneurysm and aortic dissection (ORPHA:91387, very frequent)
- MYH11 (myosin heavy chain 11): Familial thoracic aortic aneurysm and aortic dissection (ORPHA:91387, very frequent)
- MYLK (myosin light chain kinase): Familial thoracic aortic aneurysm and aortic dissection (ORPHA:91387, very frequent)
- POMT1 (protein O-mannosyltransferase 1): Congenital muscular dystrophy with intellectual disability (ORPHA:370968, occasional)
- POMT2 (protein O-mannosyltransferase 2): Congenital muscular dystrophy with intellectual disability (ORPHA:370968, occasional)
- PRKG1 (protein kinase cGMP-dependent 1): Familial thoracic aortic aneurysm and aortic dissection (ORPHA:91387, very frequent)
- SMAD2 (SMAD family member 2): Familial thoracic aortic aneurysm and aortic dissection (ORPHA:91387, very frequent)
- SMAD3 (SMAD family member 3): Familial thoracic aortic aneurysm and aortic dissection (ORPHA:91387, very frequent)
- SMAD4 (SMAD family member 4): Familial thoracic aortic aneurysm and aortic dissection (ORPHA:91387, very frequent)
- TGFB2 (transforming growth factor beta 2): Familial thoracic aortic aneurysm and aortic dissection (ORPHA:91387, very frequent)
- TGFB3 (transforming growth factor beta 3): Familial thoracic aortic aneurysm and aortic dissection (ORPHA:91387, very frequent)
- TGFBR1 (transforming growth factor beta receptor 1): Familial thoracic aortic aneurysm and aortic dissection (ORPHA:91387, very frequent)
- TGFBR2 (transforming growth factor beta receptor 2): Familial thoracic aortic aneurysm and aortic dissection (ORPHA:91387, very frequent)
- THSD4 (thrombospondin type 1 domain containing 4): Familial thoracic aortic aneurysm and aortic dissection (ORPHA:91387, very frequent)

Identifier: HP:0003549
Parent terms: is a Abnormality of the musculoskeletal system
Child terms with annotated genes: Increased connective tissue (30); Abnormal adipose tissue morphology (254); Joint contracture (904); Abnormal fascia morphology (3); Cellulitis (52); Abnormal Sharpey fiber morphology (33); Scarring (116); Hernia (634); Connective tissue nevi (8); Abnormal odontoid tissue morphology (229); Cerebriform connective tissue nevus (1)
